Organism: Homo sapiens
Source: miEAA, MNDR precursor

microRNAs (544):
hsa-let-7a-1 hsa-let-7a-2 hsa-let-7a-3 hsa-let-7b hsa-let-7c hsa-let-7d hsa-let-7e hsa-let-7f-1 hsa-let-7f-2 hsa-let-7g hsa-let-7i hsa-mir-1-1 hsa-mir-1-2 hsa-mir-100 hsa-mir-101-1 hsa-mir-101-2 hsa-mir-103a-1 hsa-mir-103a-2 hsa-mir-103b-1 hsa-mir-103b-2 hsa-mir-105-1 hsa-mir-105-2 hsa-mir-106a hsa-mir-106b hsa-mir-107
hsa-mir-10a hsa-mir-10b hsa-mir-1179 hsa-mir-1180 hsa-mir-1181 hsa-mir-1183 hsa-mir-1202 hsa-mir-1207 hsa-mir-122 hsa-mir-1224 hsa-mir-1227 hsa-mir-1228 hsa-mir-1229 hsa-mir-1231 hsa-mir-1233-1 hsa-mir-1233-2 hsa-mir-1234 hsa-mir-1236 hsa-mir-124-1 hsa-mir-124-2 hsa-mir-124-3 hsa-mir-1245a hsa-mir-1245b hsa-mir-1246 hsa-mir-1247
hsa-mir-1249 hsa-mir-1256 hsa-mir-1258 hsa-mir-125a hsa-mir-125b-1 hsa-mir-125b-2 hsa-mir-126 hsa-mir-1260a hsa-mir-1266 hsa-mir-127 hsa-mir-1271 hsa-mir-1273c hsa-mir-1275 hsa-mir-128-1 hsa-mir-128-2 hsa-mir-1285-1 hsa-mir-1285-2 hsa-mir-1286 hsa-mir-1287 hsa-mir-129-1 hsa-mir-129-2 hsa-mir-1290 hsa-mir-1293 hsa-mir-1296 hsa-mir-1297
hsa-mir-1299 hsa-mir-1301 hsa-mir-1302-1 hsa-mir-1302-2 hsa-mir-1302-3 hsa-mir-1302-4 hsa-mir-1302-5 hsa-mir-1302-6 hsa-mir-1302-7 hsa-mir-1302-8 hsa-mir-1303 hsa-mir-1305 hsa-mir-130a hsa-mir-130b hsa-mir-132 hsa-mir-1322 hsa-mir-1323 hsa-mir-133a-1 hsa-mir-133a-2 hsa-mir-133b hsa-mir-134 hsa-mir-135a-1 hsa-mir-135a-2 hsa-mir-135b hsa-mir-136
hsa-mir-138-1 hsa-mir-138-2 hsa-mir-139 hsa-mir-140 hsa-mir-141 hsa-mir-142 hsa-mir-143 hsa-mir-144 hsa-mir-145 hsa-mir-1469 hsa-mir-146a hsa-mir-146b hsa-mir-1471 hsa-mir-147a hsa-mir-147b hsa-mir-148a hsa-mir-148b hsa-mir-149 hsa-mir-150 hsa-mir-151a hsa-mir-151b hsa-mir-152 hsa-mir-153-1 hsa-mir-153-2 hsa-mir-154
hsa-mir-155 hsa-mir-15a hsa-mir-15b hsa-mir-16-1 hsa-mir-16-2 hsa-mir-17 hsa-mir-181a-1 hsa-mir-181a-2 hsa-mir-181b-1 hsa-mir-181b-2 hsa-mir-181c hsa-mir-181d hsa-mir-182 hsa-mir-1827 hsa-mir-183 hsa-mir-185 hsa-mir-186 hsa-mir-187 hsa-mir-188 hsa-mir-18a hsa-mir-18b hsa-mir-1909 hsa-mir-190a hsa-mir-190b hsa-mir-191
hsa-mir-1915 hsa-mir-192 hsa-mir-193a hsa-mir-193b hsa-mir-194-1 hsa-mir-194-2 hsa-mir-195 hsa-mir-196a-1 hsa-mir-196a-2 hsa-mir-196b hsa-mir-197 hsa-mir-198 hsa-mir-199a-1 hsa-mir-199a-2 hsa-mir-199b hsa-mir-19a hsa-mir-19b-1 hsa-mir-19b-2 hsa-mir-200a hsa-mir-200b hsa-mir-200c hsa-mir-202 hsa-mir-204 hsa-mir-205 hsa-mir-208a
hsa-mir-208b hsa-mir-20a hsa-mir-20b hsa-mir-21 hsa-mir-210 hsa-mir-211 hsa-mir-2110 hsa-mir-212 hsa-mir-214 hsa-mir-215 hsa-mir-216a hsa-mir-216b hsa-mir-217 hsa-mir-218-1 hsa-mir-218-2 hsa-mir-22 hsa-mir-221 hsa-mir-222 hsa-mir-223 hsa-mir-224 hsa-mir-2355 hsa-mir-23a hsa-mir-23b hsa-mir-24-1 hsa-mir-24-2
hsa-mir-25 hsa-mir-26a-1 hsa-mir-26a-2 hsa-mir-26b hsa-mir-27a hsa-mir-27b hsa-mir-28 hsa-mir-2861 hsa-mir-296 hsa-mir-297 hsa-mir-298 hsa-mir-299 hsa-mir-29a hsa-mir-29b-1 hsa-mir-29b-2 hsa-mir-29c hsa-mir-300 hsa-mir-301a hsa-mir-301b hsa-mir-302a hsa-mir-302b hsa-mir-302c hsa-mir-302d hsa-mir-302e hsa-mir-302f
hsa-mir-30a hsa-mir-30b hsa-mir-30c-1 hsa-mir-30c-2 hsa-mir-30d hsa-mir-30e hsa-mir-31 hsa-mir-3130-1 hsa-mir-3130-2 hsa-mir-3148 hsa-mir-3151 hsa-mir-3163 hsa-mir-3179-1 hsa-mir-3179-2 hsa-mir-3179-3 hsa-mir-3186 hsa-mir-3196 hsa-mir-32 hsa-mir-320a hsa-mir-320b-1 hsa-mir-320b-2 hsa-mir-320c-1 hsa-mir-320c-2 hsa-mir-320d-1 hsa-mir-320d-2
hsa-mir-320e hsa-mir-323a hsa-mir-323b hsa-mir-324 hsa-mir-325 hsa-mir-326 hsa-mir-328 hsa-mir-329-1 hsa-mir-329-2 hsa-mir-330 hsa-mir-331 hsa-mir-335 hsa-mir-337 hsa-mir-338 hsa-mir-339 hsa-mir-33a hsa-mir-33b hsa-mir-340 hsa-mir-342 hsa-mir-345 hsa-mir-346 hsa-mir-34a hsa-mir-34b hsa-mir-34c hsa-mir-361
hsa-mir-362 hsa-mir-363 hsa-mir-365a hsa-mir-365b hsa-mir-367 hsa-mir-369 hsa-mir-370 hsa-mir-371a hsa-mir-372 hsa-mir-373 hsa-mir-374a hsa-mir-374b hsa-mir-375 hsa-mir-376a-1 hsa-mir-376a-2 hsa-mir-376b hsa-mir-376c hsa-mir-377 hsa-mir-378a hsa-mir-378b hsa-mir-378c hsa-mir-378d-1 hsa-mir-378d-2 hsa-mir-378e hsa-mir-378f
hsa-mir-378g hsa-mir-378h hsa-mir-378i hsa-mir-379 hsa-mir-381 hsa-mir-382 hsa-mir-383 hsa-mir-384 hsa-mir-3940 hsa-mir-409 hsa-mir-410 hsa-mir-411 hsa-mir-421 hsa-mir-422a hsa-mir-423 hsa-mir-424 hsa-mir-425 hsa-mir-4257 hsa-mir-429 hsa-mir-4306 hsa-mir-431 hsa-mir-432 hsa-mir-433 hsa-mir-448 hsa-mir-449a
hsa-mir-449b hsa-mir-449c hsa-mir-450a-1 hsa-mir-450a-2 hsa-mir-450b hsa-mir-451a hsa-mir-451b hsa-mir-452 hsa-mir-454 hsa-mir-455 hsa-mir-483 hsa-mir-484 hsa-mir-485 hsa-mir-487a hsa-mir-487b hsa-mir-488 hsa-mir-489 hsa-mir-490 hsa-mir-491 hsa-mir-492 hsa-mir-493 hsa-mir-494 hsa-mir-495 hsa-mir-497 hsa-mir-498
hsa-mir-499a hsa-mir-499b hsa-mir-500a hsa-mir-500b hsa-mir-501 hsa-mir-502 hsa-mir-503 hsa-mir-504 hsa-mir-505 hsa-mir-506 hsa-mir-507 hsa-mir-508 hsa-mir-509-1 hsa-mir-509-2 hsa-mir-509-3 hsa-mir-510 hsa-mir-511 hsa-mir-512-1 hsa-mir-512-2 hsa-mir-513a-1 hsa-mir-513a-2 hsa-mir-513b hsa-mir-513c hsa-mir-514a-1 hsa-mir-514a-2
hsa-mir-514a-3 hsa-mir-515-1 hsa-mir-515-2 hsa-mir-516a-1 hsa-mir-516a-2 hsa-mir-516b-1 hsa-mir-516b-2 hsa-mir-517a hsa-mir-517c hsa-mir-518a-1 hsa-mir-518a-2 hsa-mir-518b hsa-mir-518c hsa-mir-518e hsa-mir-518f hsa-mir-519a-1 hsa-mir-519a-2 hsa-mir-519b hsa-mir-519c hsa-mir-519d hsa-mir-519e hsa-mir-520a hsa-mir-520b hsa-mir-520c hsa-mir-520d
hsa-mir-520e hsa-mir-520f hsa-mir-520g hsa-mir-520h hsa-mir-521-1 hsa-mir-521-2 hsa-mir-522 hsa-mir-523 hsa-mir-524 hsa-mir-525 hsa-mir-526a-1 hsa-mir-526a-2 hsa-mir-526b hsa-mir-527 hsa-mir-532 hsa-mir-539 hsa-mir-542 hsa-mir-544a hsa-mir-544b hsa-mir-545 hsa-mir-548a-1 hsa-mir-548a-2 hsa-mir-548a-3 hsa-mir-548b hsa-mir-548c
hsa-mir-548d-1 hsa-mir-548d-2 hsa-mir-550a-1 hsa-mir-550a-2 hsa-mir-550a-3 hsa-mir-550b-1 hsa-mir-550b-2 hsa-mir-551a hsa-mir-552 hsa-mir-557 hsa-mir-561 hsa-mir-564 hsa-mir-567 hsa-mir-569 hsa-mir-570 hsa-mir-571 hsa-mir-572 hsa-mir-574 hsa-mir-575 hsa-mir-577 hsa-mir-582 hsa-mir-583 hsa-mir-584 hsa-mir-589 hsa-mir-590
hsa-mir-591 hsa-mir-592 hsa-mir-593 hsa-mir-595 hsa-mir-596 hsa-mir-598 hsa-mir-599 hsa-mir-600 hsa-mir-601 hsa-mir-602 hsa-mir-603 hsa-mir-605 hsa-mir-608 hsa-mir-610 hsa-mir-611 hsa-mir-612 hsa-mir-614 hsa-mir-615 hsa-mir-616 hsa-mir-617 hsa-mir-619 hsa-mir-621 hsa-mir-622 hsa-mir-624 hsa-mir-625
hsa-mir-627 hsa-mir-628 hsa-mir-629 hsa-mir-630 hsa-mir-632 hsa-mir-633 hsa-mir-635 hsa-mir-636 hsa-mir-637 hsa-mir-638 hsa-mir-640 hsa-mir-641 hsa-mir-642a hsa-mir-642b hsa-mir-646 hsa-mir-647 hsa-mir-648 hsa-mir-650 hsa-mir-652 hsa-mir-654 hsa-mir-655 hsa-mir-657 hsa-mir-658 hsa-mir-659 hsa-mir-660
hsa-mir-661 hsa-mir-662 hsa-mir-663a hsa-mir-663b hsa-mir-668 hsa-mir-671 hsa-mir-675 hsa-mir-7-1 hsa-mir-7-2 hsa-mir-7-3 hsa-mir-708 hsa-mir-711 hsa-mir-718 hsa-mir-744 hsa-mir-758 hsa-mir-760 hsa-mir-765 hsa-mir-766 hsa-mir-767 hsa-mir-769 hsa-mir-873 hsa-mir-874 hsa-mir-885 hsa-mir-9-1 hsa-mir-9-2
hsa-mir-9-3 hsa-mir-922 hsa-mir-92a-1 hsa-mir-92a-2 hsa-mir-92b hsa-mir-93 hsa-mir-933 hsa-mir-935 hsa-mir-938 hsa-mir-941-1 hsa-mir-941-3 hsa-mir-941-4 hsa-mir-942 hsa-mir-944 hsa-mir-95 hsa-mir-96 hsa-mir-98 hsa-mir-99a hsa-mir-99b

microRNA set: Cystic fibrosis
